# cyclin D3-CDK4 complex

Organism: Mus musculus
Source: Gene Ontology annotations
Aspect: cellular component
Evidence codes: IEA electronic annotation; ISO sequence orthology

A protein complex consisting of cyclin D3 and cyclin-dependent kinase 4 (CDK4). Cyclins are characterized by periodicity in protein abundance throughout the cell cycle. Cyclin-dependent kinases represent a family of serine/threonine protein kinases that become active upon binding to a cyclin regulatory partner.

Genes annotated directly (2):
- Ccnd3 (cyclin D3): part of, IEA; ISO
- Cdk4 (cyclin dependent kinase 4): part of, IEA; ISO

Identifier: GO:0097130
Parent terms: is a cyclin-dependent protein kinase holoenzyme complex
